Set: Zinc Oxide
Species: Homo sapiens
Database: Harmonizome dataset CTD Gene-Chemical Interactions
Description: A zinc molecular entity that has formula OZn. (Chemical Entities of Biological Interest Ontology, CHEBI_36560)
Link: http://ctdbase.org/detail.go?type=chem&acc=D015034
Set type: chemical
Association: gene-chemical associations by manual literature curation
Measurement: association by literature curation

Genes (58):
- AKT1 (AKT serine/threonine kinase 1)
- ALB (albumin)
- ATP2B1 (ATPase plasma membrane Ca2+ transporting 1)
- BAX (BCL2 associated X, apoptosis regulator)
- BCL2 (BCL2 apoptosis regulator)
- BECN1 (beclin 1)
- CASP1 (caspase 1)
- CASP3 (caspase 3)
- CASP8 (caspase 8)
- CASP9 (caspase 9)
- CAT (catalase)
- CCL2 (C-C motif chemokine ligand 2)
- CD36 (CD36 molecule (CD36 blood group))
- CD63 (CD63 molecule)
- CDC42 (cell division cycle 42)
- CDKN1A (cyclin dependent kinase inhibitor 1A)
- CEACAM8 (CEA cell adhesion molecule 8)
- CHRM3 (cholinergic receptor muscarinic 3)
- CR1 (complement C3b/C4b receptor 1 (Knops blood group))
- CXCL8 (C-X-C motif chemokine ligand 8)
- DNAJA4 (DnaJ heat shock protein family (Hsp40) member A4)
- FOS (Fos proto-oncogene, AP-1 transcription factor subunit)
- GADD45B (growth arrest and DNA damage inducible beta)
- GSR (glutathione-disulfide reductase)
- H2AX (H2A.X variant histone)
- HMOX1 (heme oxygenase 1)
- HSPA1A (heat shock protein family A (Hsp70) member 1A)
- ICAM1 (intercellular adhesion molecule 1)
- IFNG (interferon gamma)
- IL10 (interleukin 10)
- IL1B (interleukin 1 beta)
- IL6 (interleukin 6)
- IRAK1 (interleukin 1 receptor associated kinase 1)
- JUN (Jun proto-oncogene, AP-1 transcription factor subunit)
- LYN (LYN proto-oncogene, Src family tyrosine kinase)
- MAP3K11 (mitogen-activated protein kinase kinase kinase 11)
- MAPK1 (mitogen-activated protein kinase 1)
- MAPK3 (mitogen-activated protein kinase 3)
- MMP9 (matrix metallopeptidase 9)
- MPO (myeloperoxidase)
- MSR1 (macrophage scavenger receptor 1)
- MTOR (mechanistic target of rapamycin kinase)
- MYD88 (MYD88 innate immune signal transduction adaptor)
- NFE2L2 (NFE2 like bZIP transcription factor 2)
- NFKBIA (NFKB inhibitor alpha)
- NOS2 (nitric oxide synthase 2)
- PARP1 (poly(ADP-ribose) polymerase 1)
- PTGS2 (prostaglandin-endoperoxide synthase 2)
- RAC1 (Rac family small GTPase 1)
- RELA (RELA proto-oncogene, NF-kB subunit)
- SYK (spleen associated tyrosine kinase)
- TLR2 (toll like receptor 2)
- TLR4 (toll like receptor 4)
- TLR6 (toll like receptor 6)
- TNF (tumor necrosis factor)
- TP53 (tumor protein p53)
- TRAF6 (TNF receptor associated factor 6)
- ZFP36 (ZFP36 zinc finger CCCH-type)
